microRNA set: E2F8
Species: Homo sapiens
Database: miEAA, NPInter mature

microRNAs (47):
- hsa-miR-1-3p
- hsa-miR-103a-2-5p
- hsa-miR-107
- hsa-miR-1258
- hsa-miR-125a-3p
- hsa-miR-1283
- hsa-miR-1284
- hsa-miR-130a-3p
- hsa-miR-130b-3p
- hsa-miR-138-2-3p
- hsa-miR-186-3p
- hsa-miR-19a-3p
- hsa-miR-19b-1-5p
- hsa-miR-2113
- hsa-miR-300
- hsa-miR-301a-3p
- hsa-miR-301b-3p
- hsa-miR-3120-3p
- hsa-miR-3133
- hsa-miR-3143
- hsa-miR-3144-3p
- hsa-miR-3152-3p
- hsa-miR-338-3p
- hsa-miR-33a-3p
- hsa-miR-342-3p
- hsa-miR-377-3p
- hsa-miR-381-3p
- hsa-miR-421
- hsa-miR-4295
- hsa-miR-4310
- hsa-miR-454-3p
- hsa-miR-499a-3p
- hsa-miR-518a-3p
- hsa-miR-520d-3p
- hsa-miR-524-3p
- hsa-miR-527
- hsa-miR-539-5p
- hsa-miR-543
- hsa-miR-548a-5p
- hsa-miR-548b-3p
- hsa-miR-548c-3p
- hsa-miR-548d-3p
- hsa-miR-548i
- hsa-miR-548j-5p
- hsa-miR-548p
- hsa-miR-613
- hsa-miR-655-3p
